# negative regulation of norepinephrine uptake (GO:0051622)

Organism: Mus musculus
Source: miEAA, GO Annotations indirect mature

microRNAs (3):
- mmu-miR-21a-3p
- mmu-miR-7a-1-3p
- mmu-miR-7a-2-3p
